Organism: Homo sapiens
Source: Harmonizome dataset GAD Gene-Disease Associations
Set type: disease
Association: gene-disease associations curated from genetic association studies
Measurement: genetic association by data aggregation from genome-wide association and other genetic association studies

Genes (10):
- FSD1L (fibronectin type III and SPRY domain containing 1 like)
- ZNF462 (zinc finger protein 462)
- LIN28B (lin-28 RNA binding posttranscriptional regulator B)
- TMEM38B (transmembrane protein 38B)
- POPDC1 (popeye domain cAMP effector 1)
- TAL2 (TAL bHLH transcription factor 2)
- FKTN (fukutin)
- HACE1 (HECT domain and ankyrin repeat containing E3 ubiquitin protein ligase 1)
- POPDC3 (popeye domain cAMP effector 3)
- SLC44A1 (solute carrier family 44 member 1)

Set: menarche (age at onset)
disease cluster belonging to disease group reproduction (Genetic Association Database)
